GO term: negative regulation of nervous system development
Species: Caenorhabditis elegans
Database: Gene Ontology annotations
Description: Any process that stops, prevents, or reduces the frequency, rate or extent of nervous system development, the origin and formation of nervous tissue.
Identifier: GO:0051961
Synonyms: down regulation of nervous system development; down-regulation of nervous system development; downregulation of nervous system development
Parent terms: is a negative regulation of developmental process; is a negative regulation of multicellular organismal process; is a regulation of nervous system development
Regulates: negatively regulates nervous system development
Child terms with annotated genes: negative regulation of neurogenesis (14); negative regulation of synapse assembly (3)
Aspect: biological process
Evidence codes: IEA electronic annotation

Genes annotated directly (1):
- fsn-1 (F-box/SPRY domain-containing protein 1): involved in, IEA

Further genes annotated to more specific terms (16):
clec-38, cnd-1, cyy-1, ddi-1, efa-6, glo-4, gon-1, lin-32, ngn-1, png-1, ppm-2, rpm-1, slt-1, unc-119, unc-40, vhp-1
